Organism: Mus musculus
Source: MSigDB 2026.2.Mm, Mammalian Phenotype Ontology

Members (73):
Adcy1, Agl, Ano5, Ap4e1, Asah1, Ascl5, Barx2, Bbs4, Birc6, Bmp3, C1qtnf3, Capn3, Cav3, Ccdc110, Cd300ld2, Chkb, Col4a1, Cst6, Cul9, Dhtkd1, Dmd, Dysf, Epb41, Epc1, Fcgr3,
Fcrl2, Fkrp, Gbe1, Ghr, Ighmbp2, Immt, Irf6, Itga7, Kcnn4, Large1, Lmna, Lrig3, Lrrk1, Ltbp3, Mpv17, Mxra7, Nos3, Obp2b, Orai1, Pcmt1, Pdia4, Pitpnc1, Prkaa2, Ptprm, Pygm,
Rnf168, Rnf208, Romo1, Rps2, Sbsn, Sgca, Sgcd, Sgcg, Sirt3, Slc28a3, Sptbn2, Stim1, Sync, Tcf20, Tmem41b, Trim29, Trp53, Trpm1, Trub1, Tyro3, Ubxn10, Zdhhc13, Zmpste24

Set: MP_ABNORMAL_CREATINE_KINASE_LEVEL
abnormal level of the enzyme that catalyzes the reversible transfer of creatine to phosphocreatine
Exact source: MP:0020279
